Organism: Mus musculus
Source: miEAA, GO Annotations indirect mature

microRNAs (23):
- mmu-miR-497a-5p
- mmu-miR-210-3p
- mmu-miR-34a-5p
- mmu-miR-503-5p
- mmu-miR-1187
- mmu-miR-449a-5p
- mmu-miR-204-5p
- mmu-miR-466i-5p
- mmu-miR-3098-3p
- mmu-miR-429-3p
- mmu-miR-195a-5p
- mmu-miR-466e-5p
- mmu-miR-466k
- mmu-miR-340-5p
- mmu-miR-181a-5p
- mmu-miR-16-5p
- mmu-miR-1904
- mmu-miR-466a-5p
- mmu-miR-466l-5p
- mmu-miR-466p-5p
- mmu-miR-466d-5p
- mmu-miR-3105-3p
- mmu-miR-15a-5p

microRNA set: dendritic cell apoptotic process (GO:0097048)
